microRNA set: Liver X Receptor Pathway
Species: Homo sapiens
Database: miEAA, miRPathDB WikiPathways mature

microRNAs (3):
hsa-miR-3692-3p hsa-miR-634 hsa-miR-4290
